Gene set: Myotonia congenita autosomal recessive
Species: Homo sapiens
Database: Enrichr library Rare Diseases AutoRIF Gene Lists
Set type: genes associated with a disease
Resource: https://amp.pharm.mssm.edu/geneshot/

Genes (12):
- ACD (ACD shelterin complex subunit and telomerase recruitment factor)
- ATP2A1 (ATPase sarcoplasmic/endoplasmic reticulum Ca2+ transporting 1)
- BEST1 (bestrophin 1)
- CIC (capicua transcriptional repressor)
- CLC (Charcot-Leyden crystal galectin)
- CLCN1 (chloride voltage-gated channel 1)
- ID3 (inhibitor of DNA binding 3)
- MARS1 (methionyl-tRNA synthetase 1)
- MYC (MYC proto-oncogene, bHLH transcription factor)
- NAV1 (neuron navigator 1)
- OSCAR (osteoclast associated Ig-like receptor)
- SCN4A (sodium voltage-gated channel alpha subunit 4)
